# SNAPC4 (small nuclear RNA activating complex polypeptide 4)

Organism: Homo sapiens
Source: ChEA3 tissue library, ovary
Content: genes co-expressed with the factor in samples of this tissue

Co-expressed genes (300):
TMEM151B, FTH1P7, PRSS53, KCTD13, RP11-445P17.6, EEF1DP4, HYAL3, HNRNPMP1, AZGP1P1, RP11-1006G14.3, ABCB8, SPATA20, OR2R1P, TRABD2B, OR4A12P, OR51A10P, RP11-72K17.1, OR13K1P, TRAV3, RP11-434C1.4, CTC-459F4.7, RP11-622A1.1, TSPAN14, RP11-345K9.3, RPL12P1,
THRA, NRBF2P2, DSCAM, CD5, GUSB, ZNF384, PMPCAP1, PLEKHG7, RP4-631H13.5, RP11-1267H10.3, STPG3, LRRC56, OR11G2, KIF7, RP11-342M3.2, ABC12-47964100C23.1, POM121L3P, AC017081.2, ADGRE5, RP11-419C19.1, KRTAP5-3, PCNAP3, SNX19P3, OR7E109P, RP11-548K12.1,
PDX1, RP11-397G5.2, HOMER2P2, ALG1L10P, ODAD3, RP11-54D18.4, UTP14C, CTD-2666L21.2, ADAMTS12, RPL7AP23, CREB3L3, RP11-478H16.1, C19orf84, AL137860.1, CTC-756D1.1, SLC25A39P1, AC008522.1, GPR162, LRFN2, RP11-350E12.5, MCM3AP, RP11-989E6.1, MAN2A2, FAM86GP, ZC3H7B,
EIF4E2P1, RBPMSLP, KRT74, SULT1A2, AC025335.1, HSPBAP1, TGIF2LY, MRC1, OR6B3, NELFE, MOV10, OR7E158P, OR11N1P, UQCRC1, NLRX1, GPN3P1, MEX3B, RP11-347H15.5, ANKMY1, OMP, DRC8, NFIX, DOK6, MPND, OR51B8P,
RP11-113C12.4, RP11-159H10.4, RP11-113D19.9, CFAP20DC, AC208162.1, AC225828.1, AC254847.1, AC236040.1, CCNJP2, RP1-313L4.4, NARF, OR6C71P, TPM3P1, SOX5, GLRX, RP11-73B8.2, BMP4, TAB1, GCNT1P3, KRT8P19, RP11-20O24.4, RP11-52B19.1, UBQLN4P1, C4orf17, ARHGEF28,
OLA1P1, AC009302.2, C10orf62, RPS3AP15, RPS17P5, MUC21, OR6K1P, RP11-432M8.12, MTATP6P2, CHCHD3P1, RP11-204K16.1, FUNDC2P2, RP11-57C19.6, PRSS29P, BRD7P5, CCS, LGALS12, FAM86LP, AC015849.14, TDRD10, CASTOR3P, SUMO2P4, OR7M1P, CTA-331F8.1, AC012513.4,
DIP2C-AS1, IGKV2D-24, RPL29P22, DNAJC5, CTB-20D2.1, ZNF593, RP11-302B13.1, KRT17P1, SLC39A7, GARIN6, CTC-512J14.5, RP11-483K5.2, CDK11A, WAS, RP11-216N21.2, NDUFB4P12, CYP2C58P, DLL1, MRPL40, MTMR9LP, PFAS, METTL3, RP11-421N8.1, RP11-321E2.6, RPSAP61,
PROZ, RPS4XP9, TIMM8AP1, PGAM4P2, MAGEB6B, NPM1P31, FAM25EP, RP11-449H3.3, MTX1LP, RP11-297K7.1, RPS24P13, CDH19, CCDC102A, RP3-522J7.5, KRT17P6, GOLGA2P11, TBC1D30, AP2A1, TECPR1, F7, TOP1MT, ZSCAN25, MPPED1, CDC42EP3P1, LRP5L,
HYAL1, LINC02694, BEND2, TMEM185AP1, RP11-7D5.2, RP3-445O10.1, RP13-15M17.1, MOB3C, CELF6, AC005740.3, POLR1B, SNURF, SLC35C1, SLC30A2, B4GALT7, AQP11, HSPA12B, SBNO2, PCDHA14, NACAP8, ZNF778, RAB3C, GPER1, GAPDHP49, CALM2P2,
ABRAXAS2, AC079834.1, ZNF469, EIF4BP5, OR2A4, NPM1P9, TRBV2, CH507-42P11.1, DPRXP4, EYA1, TTC24, AGAP9, ZNF335, TGIF2P1, KIF6, SMCO4, PTGES3P2, ARVCF, UGT1A7, RASA4CP, RPL32P31, RPH3AL, SERTM2, DUS3L, C2CD2L,
RPL23AP17, ERP29P1, IBA57, RP11-6F2.3, PCDHB4, RP11-548B3.3, NPEPL1, RPS26P6, CH17-184J24.1, ACACB, UCKL1, SDF2L1, ZNF890P, WIPI2, RP11-274B21.2, RP3-407E4.2, TERF2, FBXL14, CD177, FTH1P21, ZFAND3, CH17-124M20.1, FAM174C, ZNF123P, ITPR3,
TFAP4, SELENOO, NDUFB4P3, AKAP1, EFL1P2, HNRNPUL2-BSCL2, FAM193A, TREX1, ABC13-48559800H2.1, PCNX3, NSMCE3, OR13D2P, HAND1, HNRNPA1P23, ANKRD39, TBC1D3H, TIMM10B, YEATS2, CD40, AKR1C7P, TSSC2, OR2L8, CAND2, NR1I2, ABCA2
